Organism: Sus scrofa
Source: miEAA, miRBase Seed family mature

microRNAs (1):
- ssc-miR-331-5p

microRNA set: CUAGGUA
